# Cdh2

Organism: Mus musculus
Source: miEAA, miRTarBase mature

microRNAs (3):
- mmu-miR-17-5p
- mmu-miR-3572-3p
- mmu-miR-669b-5p
